GO term: allantois development
Species: Homo sapiens
Database: Gene Ontology annotations
Description: The process whose specific outcome is the progression of an allantois over time, from its formation to the mature structure.
Identifier: GO:1905069
Parent terms: is a extraembryonic membrane development
Aspect: biological process
Evidence codes: IEA electronic annotation; ISS sequence or structural similarity

Genes annotated directly (3):
- BMP7 (bone morphogenetic protein 7): involved in, ISS; IEA
- TAF10 (TATA-box binding protein associated factor 10): involved in, IEA
- BMP5 (bone morphogenetic protein 5): involved in, ISS; IEA
